Pathway: Losartan Action Pathway
Species: Homo sapiens
Database: PathWhiz, Enrichment Map gene sets
Identifier: PW000282

Genes (7):
- ACE (angiotensin I converting enzyme)
- AGT (angiotensinogen)
- AGTR1 (angiotensin II receptor type 1)
- GNAQ (G protein subunit alpha q)
- GNB1 (G protein subunit beta 1)
- GNG2 (G protein subunit gamma 2)
- REN (renin)
